GO term: mitochondrial outer membrane translocase complex assembly
Species: Aspergillus nidulans FGSC A4
Database: Gene Ontology annotations
Description: The aggregation, arrangement and bonding together of a set of components to form a mitochondrial outer membrane translocase complex.
Identifier: GO:0070096
Synonyms: mitochondrion outer membrane translocase complex assembly; TOM complex assembly
Parent terms: is a protein-containing complex assembly; part of outer mitochondrial membrane organization
Aspect: biological process
Evidence codes: IEA electronic annotation

Genes annotated directly (2):
- mdmB (protein mdmB): involved in, IEA
- ANIA_02991 (uncharacterized protein): involved in, IEA
